# Early articular chondrocytes, Knee

Organism: Mus musculus
Source: singleCellBase
Tissue: Knee

Markers, PMID 31522976 (1):
- Col22a1 (collagen, type XXII, alpha 1)

Papers: Lgr5 and Col22a1 Mark Progenitor Cells in the Lineage toward Juvenile Articular Chondrocytes
